Organism: Homo sapiens
Source: ChEA3 tissue library, breast
Content: genes co-expressed with the factor in samples of this tissue

Co-expressed genes (300):
FOXA1 ANXA9 EMP2 SMARCD2 TBX2 RNF223 FAM120AOS CELSR2 ZNF687 GFRA1 CERS2 CACNG4 MREG ZNRF1 PSMD6 HEATR6 SLC9A2 PRPF6 USP32 RPS6KB1 SULF2 ADCY1 ADRA2C TRIM37 STARD10
KRT18 APPBP2 MYO5C GREB1 GRHL2 FBP1 OSR2 PRMT6 CDC50B GNA14 NRCAM BCAS3 SYTL5 TLK2 NELFCD TSPAN15 TBC1D30 ZNF512B UGDH CYB561 PPM1D DSCAM DNPEP NHERF1 LPCAT1
ISOC1 RET EEIG1 XBP1 TFAP2C RAB15 HMGN1 ATP9A GPD1L ULK1 N4BP3 CGN GID8 TUBD1 PPP1R3D ZMYND11 SLC7A2 DHX40 SMIM14 EEF1A2 B3GALNT1 FAM174B HIPK1 KRT8 NCOA3
FLYWCH2 SULT2B1 BMP7 MSX2 STRBP DYNLL2 ZNF217 IQCE LSM14B PRRT3 LLGL2 KCNK15 C17orf58 DDX23 KRT19 TJP3 NRIP1 AP1M2 NUDT16L1 ADAMTS19 MAZ SETDB1 DIDO1 ABAT SPOPL
RXRA RAB17 COIL TMEM64 PPP4C SYTL2 TARBP2 AKT1 DBNDD1 NMD3 LARGE1 BRIP1 CENPB PCDHA11 FTSJ3 ZNF48 CDH1 SLC37A1 ENSA CEP15 SPTSSB CSDE1 METRNL GATA3 MKS1
NPEPL1 CLTC TTC39A AMZ1 CCDC170 NINJ1 H3-3B CBFA2T3 DRC4 MED13 GRB2 CLDN9 RMND5B SPATA2 PPM1H TSEN54 CACNA1H PI4KB ZNF629 NECTIN2 LONRF2 RNF139 GPR27 C1orf226 ZSWIM5
THOC7 GSE1 ZBTB42 LRRC37A16P DYNC2I2 ZNF768 CHD6 DDX42 ESRP2 YTHDF1 ALDH5A1 PARD6B CDKN1B INTS2 DCAF7 SYT10 DCAF11 TACO1 GPER1 BCAS2 PLEKHF2 NECAB1 IPO4 SEMA4C PIERCE1
CBX4 KIF22 MTMR4 PPP1R13B PPDPF GNAS WWOX GTF2IP4 CUX1 ZNF572 PCDHA7 RP11-386M24.5 HCN2 VAPB PFDN4 TMEM205 MCRS1 FLVCR2 GTF3C1 ERBB3 SHROOM2 PIAS3 KDM5B MYH14 ATXN7L3B
NOC2LP1 RP11-382A20.3 PTPA SLC25A24 G6PD RAB11FIP4 PRICKLE2 ELP2 TPD52L1 KRT80 P2RY2 TM7SF2 ZNF12 PPP1R26 SERTAD3 BOLA1 RAB22A KLHDC2 IDH2 MCCC2 LMBR1 EIF4B C14orf132 TANC2 ABCA2
FREM2 PPP1R37 TDH ASCL2 SKIC8 CH507-9B2.3 SKA2 EPCAM DCDC2 TRAPPC6A SLC24A3 DPP3 VTI1B SAMD15 SUPT4H1 DCLRE1B GPR160 CHD4 PEX11A ABHD11 UBFD1 THEM6 ICA1 PATZ1 SPR
H2AJ BOD1 ANGEL1 AC240274.1 TMEM150C NBN EPB41L5 SLC39A6 SUMO3 SLC29A3 APH1A E2F6 RBAK MAP7 CTCF PAGR1 SEPHS2 MRPL9 HSPB1 TINCR ARHGEF16 NRAS ZDHHC12 ATMIN TDRKH
RNF114 PSMC5 MBTPS1 LEO1 NEBL RNF40 PCDHA6 CHMP1A RARA SAPCD2 SMG8 CNNM4 GET4 EPS15L1 MRPS34 RTF2 DOK7 MSI2 CBX8 CALCR SPPL2A TYW2 CPNE3 AAMP TOB1

Transcription factor: CXXC5 (CXXC finger protein 5)
